Organism: Xenopus tropicalis
Source: Gene Ontology annotations
Aspect: biological process
Evidence codes: IBA biological aspect of ancestor; IEA electronic annotation

Genes annotated directly (4):
- sdhaf1 (succinate dehydrogenase complex assembly factor 1): acts upstream of or within, IEA | involved in, IBA
- sdhaf2 (succinate dehydrogenase complex assembly factor 2): involved in, IBA
- sdhaf3 (succinate dehydrogenase complex assembly factor 3): acts upstream of or within, IEA | involved in, IBA
- sdhaf4 (succinate dehydrogenase complex assembly factor 4): involved in, IBA

GO term: mitochondrial respiratory chain complex II assembly
The aggregation, arrangement and bonding together of a set of components to form respiratory chain complex II, in the mitochondrial inner membrane.
Identifier: GO:0034553
Parent terms: is a mitochondrial respiratory chain complex assembly; is a respiratory chain complex II assembly
